Compound: 1,2-NAPHTHOQUINONE
Species: Homo sapiens
Database: DGIdb

Targets (9):
- EHMT2 (euchromatic histone lysine methyltransferase 2): DTC
- MAPT (microtubule associated protein tau): DTC
- ALDH1A1 (aldehyde dehydrogenase 1 family member A1): DTC
- HPGD (15-hydroxyprostaglandin dehydrogenase): DTC
- BAZ2B (bromodomain adjacent to zinc finger domain 2B): DTC
- RECQL (RecQ like helicase): DTC
- KDM4E (lysine demethylase 4E): DTC
- KAT2A (lysine acetyltransferase 2A): DTC
- HSD17B10 (hydroxysteroid 17-beta dehydrogenase 10): DTC
